Relations of Homo sapiens GRIA2 in curated interaction databases, through Pathway Commons

GRIA2 interacts with AGAP2 (BioGRID) [PMID 21847098]; ATP5PB (IntAct/BioGRID) [PMID 26496610]; CACNG2 (BioGRID) [PMID 11140673]; CSPG4 (HPRD) [PMID 12458226]; DGUOK (IntAct/BioGRID) [PMID 26186194, 28514442, 33961781]; DLG4 (BioGRID) [PMID 16990550]; DNAAF2 (IntAct/BioGRID) [PMID 26186194, 28514442, 33961781]; DPP9 (IntAct/BioGRID) [PMID 26496610]; DRD2 (HPRD) [PMID 15858065]; ECD (IntAct/BioGRID) [PMID 26496610]; GAPDH (BioGRID) [PMID 22537872]; GPM6A (BioGRID) [PMID 33961781]; GRIA1 (BioGRID/HPRD) [PMID 10358037, 14602821, 15858065, 18311135, 24706758]; GRIA3 (IntAct/DIP/HPRD) [PMID 11931740, 14687553, 17989220]; GRID2 (BioGRID) [PMID 12573530]; GRIK2 (BioGRID) [PMID 8288598]; GRIP1 (BioGRID/HPRD) [PMID 11891216, 12458226, 16055064, 18311135, 21847098]; GRIP2 (HPRD) [PMID 9768844]; GTF3C2 (IntAct/BioGRID) [PMID 21988832]; HAX1 (IntAct/BioGRID) [PMID 26186194, 28514442]; ITGB3 (BioGRID) [PMID 22232691]; KCNAB2 (IntAct/BioGRID) [PMID 26496610]; MYO5A (BioGRID) [PMID 18311135]; NCOA4 (IntAct/BioGRID) [PMID 26496610]; NDUFV3 (IntAct/BioGRID) [PMID 26496610].
GRIA2 interacts with NEK9 (BioGRID) [PMID 36736316]; NSF (IntAct/BioGRID/HPRD) [PMID 9697855, 12130635, 16724110]; NUFIP1 (IntAct/BioGRID) [PMID 26186194, 28514442, 33961781]; PICK1 (BioGRID/HPRD) [PMID 10027300, 11891216, 16055064, 22232691, 24749734]; POM121 (IntAct/BioGRID) [PMID 26496610]; POM121C (BioGRID) [PMID 26496610]; PPFIA2 (HPRD) [PMID 11931740]; PRKCA (HPRD) [PMID 11466413]; PTPRF (HPRD) [PMID 11931740]; RAB11A (BioGRID) [PMID 18311135]; REST (BioGRID) [PMID 21948504]; RNF167 (BioGRID) [PMID 33650289]; RNF220 (BioGRID) [PMID 36179027]; SDCBP (BioGRID/HPRD) [PMID 11891216]; SPTAN1 (BioGRID/HPRD) [PMID 10576550]; SPTBN1 (BioGRID) [PMID 10576550]; SQSTM1 (HPRD) [PMID 19004011]; TRMT6 (IntAct/BioGRID) [PMID 26496610]; TSPYL2 (IntAct/BioGRID) [PMID 26496610]; TXNL4A (IntAct/BioGRID) [PMID 26496610].
GRIA2 is in a complex with ADRA2A (CORUM) [PMID 18297054]; AP2M1 (CORUM) [PMID 24217640]; AP3M2 (CORUM) [PMID 24217640]; CACNG2 (CORUM) [PMID 24217640]; GRIP1 (CORUM) [PMID 16055064]; PICK1 (CORUM) [PMID 16055064].